GO term: phagolysosome
Species: Drosophila melanogaster
Database: Gene Ontology annotations
Description: A membrane-bounded intracellular vesicle formed by maturation of an early phagosome following the ingestion of particulate material by phagocytosis; during maturation, phagosomes acquire markers of late endosomes and lysosomes.
Identifier: GO:0032010
Parent terms: is a secondary lysosome; is a phagocytic vesicle
Aspect: cellular component
Evidence codes: IDA direct assay

Genes annotated directly (1):
- ClC-b (Chloride channel-b): located in, IDA PMID:28579255
